site of DNA damage
Caenorhabditis elegans, Gene Ontology annotations

A region of a chromosome at which DNA damage has occurred. DNA damage signaling and repair proteins accumulate at the lesion to respond to the damage and repair the DNA to form a continuous DNA helix.

Identifier: GO:0090734
Parent terms: is a cellular anatomical structure; part of chromosome
Child terms with annotated genes: site of double-strand break (17)
Aspect: cellular component
Evidence codes: IBA biological aspect of ancestor

Genes annotated directly (1):
- trul-1 (E3 ubiquitin-protein ligase trul-1): is active in, IBA

Further genes annotated to more specific terms (17):
- D1007.8 (Nucleic acid-binding, OB-fold protein)
- cosa-1 (Cyclin N-terminal domain-containing protein)
- ddb-1 (DNA damage-binding protein 1)
- rpa-4 (RPA_C domain-containing protein;Replication protein A C-terminal domain-containing protein)
- rpa-2 (Replication protein A C-terminal domain-containing protein)
- smc-6 (Structural maintenance of chromosomes protein 6 homolog smc-6)
- hsr-9 (Protein hsr-9)
- hpr-17 (uncharacterized protein)
- cus-2 (17S U2 SnRNP complex component HTATSF1)
- rad-51 (DNA repair protein RAD51 homolog)
- wrn-1 (ATP-dependent helicase wrn-1)
- T02C1.2 (RING-type E3 ubiquitin transferase)
- rev-1 (DNA repair protein REV1)
- mre-11 (Double-strand break repair protein mre-11)
- gad-1 (Gastrulation defective protein 1)
- polh-1 (DNA polymerase eta)
- C23H4.6 (AAA_23 domain-containing protein;RecF/RecN/SMC N-terminal domain-containing protein)
